Organism: Homo sapiens
Source: ChEA3 tissue library, colon
Content: genes co-expressed with the factor in samples of this tissue

Co-expressed genes (300):
SYPL2, LCE2A, LYPD1, PSG5, PRRX2, WNT5B, RP11-100G15.7, ADAMTS19, PAMR1, COLEC10, PLAT, PCDH18, VASN, GPR176, PLPP4, CD44, NSG1, LGALS1, FZD2, CD248, DUSP14, STMN1P2, ADAMTS5, MGARP, FOXL1,
ITGA8, LRRC15, F3, KRTAP1-5, GBX2, GPC1, WFDC1, CTD-2228K2.1, AC004129.7, COL12A1, COL1A1, RTL3, MRAS, KRT34, KISS1, RGS20, LCE2C, TBX2, LCE2B, PDCD1LG2, LOXL2, HIGD1AP11, HBBP1, CHAC1, LOC102723475,
TFAP2A, TWSG1, NETO1, SLC14A1, FSTL1, P3H2, TPST1, COL1A2, GLI2, PCSK6, GPR37, CALU, LHFPL6, SPOCD1, BDKRB1, NBPF3, UCN2, IKBIP, GPX8, TPBG, PDCL2P2, ALPK2, LCE4A, KRTAP4-12, EFEMP2,
LPAR3, GCLM, KRTAP17-1, KLHL29, DEGS1, STK32B, RDH10, LOXL3, BMERB1, AC108463.2, MRC2, ARMC9, SPARC, STC2, GLT8D2, PITX1, ALCAM, KIF7, ANXA5, LRRC17, SCN3A, ABCC4, VAT1L, PPME1, RECK,
COL11A1, ST3GAL5, REEP2, KCNH1, ARSK, TXNRD1, C1orf198, FAM20C, RND3, PLAU, RP11-736N17.9, DYNC1LI1, ECM1, SIX1, CHRM2, GLIS2, HS3ST3A1, BDNF, GDF6, INMT, SYDE1, OLFML1, DRAM1, ANTXR1, TCF21,
B3GNT9, BACE1, NCKAP5, GPR3, GGN, FSTL3, LBH, ZNF469, CSGALNACT2, DNAJC6, PRNP, PGBD1, DKK3, TMEM130, CTA-253N17.1, FSCN1, KRTAP2-1, ADAMTS12, OR7E47P, TSPAN4, FIBIN, TNFRSF12A, C2CD2, CDR2L, PGAM5P1,
SHISA4, LPAR1, H2BW2, COPZ2, PDE1C, EVA1A, SH3BP4, AK5, GFRA1, RP11-298A10.2, PEA15, RUSC2, CAVIN1, OXTR, HS3ST5, FGF9, CTIF, PFKP, SLC41A1, HSPA2, TMEM119, SCARF2, AC093616.4, YAP1P1, AC006960.5,
IGFBP7, CHN1, FKBP14, TMEM158, ANGPT1, PIP5K1A, RIPOR3, RP11-989E6.13, CHST3, NPR2, ZNF560, WDR47, MAMLD1, KCNG2, KIRREL1, PCDHGA4, VEGFC, PI4K2A, BTRC, POPDC3, SYT15, CAV1, GCK, KIFBP, ULBP1,
DZIP1L, PDGFC, PCDHGB1, LAMC1, TOX2, ECEL1P2, MYOZ1, TUBB6, ACVR1, UBTD1, KIFC3, TPM2, TM2D2, TMTC1, SLC39A13, MFGE8, DBIL5P, ITGB5, ARSI, LAYN, ZFAND5, PLK5, HEG1, COL6A1, SPATA9,
CBARP, VKORC1, PHTF2, ADGRB2, FBLN5, ATP6V1H, MSANTD3, WWC2, AJUBA, HACD1, SH3RF3, ZSCAN12P1, SVEP1, PRAF2, ARSJ, DUSP10, P3H3, COL8A2, PALM2AKAP2, PTK7, ERFE, ABCC1, CAP2, RTL8B, INSYN2B,
GPR137B, C3orf18, PXDN, NTF3, CTC-260E6.2, RPL23AP84, AC006116.27, C8orf48, SHCBP1, CDC42EP3, STX2, ARL13B, SLC16A6, B3GALNT1, EXT1, PTGER1, NOMO1, MAP1A, FGFRL1, VCL, PRDX1, EHD2, NQO1, UCP3, MAFG,
CORO1C, OR5B2, CYP2F2P, C1QTNF2, EPHA5, PVR, SPDL1, SAMD14, LRRC8A, SLC25A32, HABP4, YWHAG, FKBP10, HS6ST1, CSRNP2, G6PD, ELOF1, CDH24, TRAM2, GMNC, RP11-521C10.1, TP53I11, TGM1, GNAI1, CDK2AP1

Transcription factor: AHRR (aryl hydrocarbon receptor repressor)
